Relations of Homo sapiens WNT9A in curated interaction databases, through Pathway Commons

WNT9A interacts with AFM (IntAct) [PMID 26902720]; PITX2 (BioGRID) [PMID 23250740]; WLS (IntAct) [PMID 22784633]; ZBTB14 (IntAct/BioGRID) [PMID 32296183].